Organism: Mus musculus
Source: DIANA-TarBase v9

Targets supported by HITS-CLIP (702):
2310022A10Rik 5031439G07Rik Aak1 Abca1 Abcf1 Abl2 Abr Acbd5 Actr2 Acvr1b Adam17 Adam8 Adcy7 Adcy9 Adnp Adnp2 Adrb2 Aff4 Ago2 Ago3 Ahnak Akap13 Akt3 Alcam Ammecr1l
Ank Ankfy1 Ankhd1 Ankrd17 Ankrd49 Anpep Anxa5 Ap1m1 Ap2a2 Ap3b1 Ap4e1 Ap4m1 Apbb1ip Apobec3 Arfgef2 Arhgap11a Arhgap12 Arhgap27 Arhgap45 Arhgap5 Arhgdib Arrb1 Ascc3 Ash2l Asph
Atf4 Atg3 Atp11c Atp13a1 Atp13a3 Atp2b1 Atp2b4 Atp5f1b Atp6v0d1 Atp6v1a Atxn7 Atxn7l1 B130006D01Rik B230219D22Rik B4galt1 Bach1 Baz1a Bcl10 Bcl2l11 Bclaf1 Bdp1 Bhlhe40 Birc6 Bltp2 Bpnt2
Bptf Bri3 C130050O18Rik C3 Cacna1a Cadm1 Calm1 Calr Camk2g Camsap1 Cand1 Canx Casd1 Cask Cav2 Cbl Ccnl1 Ccsap Cct4 Cct6a Cd180 Cd300lb Cd3e Cd48 Cd72
Cdc27 Cdc42se2 Cdc73 Cdk14 Cdk19 Cdk5rap1 Cdk6 Cds2 Celf1 Celf2 Celsr1 Cep70 Cers2 Cert1 Cggbp1 Chd3 Chd4 Chd7 Chst14 Cipc Clasp2 Clcn7 Clec12a Clic4 Cln8
Cmtm3 Cmtm4 Cmtr1 Cops5 Cops8 Cpeb2 Cpeb4 Cpsf7 Cramp1 Crk Crtap Cs Csde1 Cse1l Csf2rb2 Csnk1g1 Cst3 Ctnna1 Ctnnd1 Ctsb Ctsd Cttnbp2nl Cul2 Cul9 Cxcl16
Cyba Cyp51 Dab2 Dad1 Dcp2 Ddx17 Ddx23 Ddx3x Ddx60 Dennd4c Dgkz Dhx30 Diaph1 Dip2b Dmxl1 Dnajb14 Dnajb4 Dpf2 Dpm2 Dpp7 Dpp8 Dram2 Dus2 E2f1 E2f3
Ecpas Edem1 Eif1 Eif4a3 Eif4ebp3 Ell2 Elmo1 Emp1 Emsy Ep300 Ep400 Erbin Eri1 Etf1 Ethe1 Exoc5 Exoc8 Fads1 Fam168b Fam193a Fam76b Fam78a Fam98a Fbxl3 Fbxo11
Fgd3 Fgd6 Flii Fnip2 Foxm1 Foxp1 Frmd4a Frs2 Fubp1 Furin Fxr2 Fyco1 G3bp1 G6pdx Gas2l3 Gatad2a Gbf1 Gdi2 Get1 Ggnbp2 Gid4 Gigyf1 Gipc1 Gm20716 Gm28043
Gm49339 Gna12 Gnai3 Gnaq Gnb1 Gnpat Gns Gpr107 Gpr146 Gpr157 Gpr174 Gpt2 Grn Gsdmd Gse1 Gsk3b Gspt1 H1f0 H3f3b Hccs Herc1 Herc4 Hexa Hip1 Hipk1
Hipk2 Hipk3 Hnrnpu Hpgds Hspa4 Hspd1 Ids Ifi206 Ifi207 Ifi208 Ifi47 Ift172 Igf1 Igf2bp2 Igsf9 Ikbkg Il10 Il2ra Immt Inpp5d Insr Ireb2 Irf2 Irf4 Irf5
Itga5 Itgb2 Itsn1 Jarid2 Jmjd1c Kcnj2 Kcnn4 Kdm3a Khnyn Kidins220 Kif13b Kif21b Kif24 Kmt2c Knstrn Kpna3 Kpnb1 Krt17 Lamc2 Lamp1 Lars2 Ldlrap1 Lgals3bp Lin54 Litaf
Lman2 Lmbrd2 Lmna Lpin2 Lpl Lrch3 Lrig1 Lrrc25 Lrrc40 Lrrfip2 Luc7l3 Lyar Macf1 Mafb Map4k3 Map4k4 Mapkapk2 Mapre1 Marchf8 Marcks Mark2 Mark3 Masp2 Mau2 Mbnl1
Mcmbp Mdm2 Mdn1 Me2 Med13 Med13l Metrnl Mettl25b Mfap3 Mfap3l Mknk2 Mllt6 Mob1b Mpeg1 Mphosph8 Mrpl39 Msr1 Mtdh Mybbp1a Myh9 Myl6 Myo1c Myo1e Myof Naa15
Naa60 Nagk Nap1l4 Nav1 Nav2 Nbeal2 Ncaph2 Nceh1 Nck2 Ncoa1 Ncoa2 Ncoa3 Ncoa6 Ncoa7 Ndufs7 Nedd4 Nf1 Nfat5 Nfatc1 Nfya Nipbl Nisch Noct Nol10 Nop56
Nopchap1 Notch2 Npat Nptn Nr3c1 Nras Nrbp1 Nsd1 Nsd2 Nsd3 Nsl1 Nub1 Nufip2 Nup210 Nxf1 Oas1a Oas1g Oas3 Oasl2 Oga Ogt Or5v1b Osbpl8 Ostf1 Ostm1
Otud4 P2ry1 Pak2 Pam Parp4 Parp8 Patl1 Pbrm1 Pcbp2 Pcdh7 Pcdhga12 Pcf11 Pdcd6ip Pds5a Peds1 Pgm2l1 Pgpep1 Phc3 Phka1 Phtf2 Pik3ap1 Pik3r5 Pip4k2b Pitpna Pkd1
Pkp1 Plau Plbd2 Plec Plekhm3 Plin2 Plk1 Plk2 Plk3 Plxnd1 Pmp22 Pmvk Polr1f Polr2b Pomp Pon3 Pou2f2 Ppm1a Ppm1g Ppp1r10 Ppp1r15b Ppp1r18 Ppp1r9b Ppp2r5c Ppp3ca
Ppp4c Ppp4r3b Ppp6r1 Prex1 Prkar1a Prune1 Psap Ptbp1 Ptch1 Ptk2 Ptpn6 Ptprc Ptprj Ptpro Pum1 Pum2 Pura Purb Pygo2 Rab14 Rab21 Rab31 Rab35 Rab8b Rad50
Ralgapa2 Rap2a Rap2b Rasa3 Rasa4 Rassf2 Rassf5 Rbm12 Rbm25 Rbm33 Rbms1 Rbx1 Reep3 Rest Retreg2 Rev1 Rexo1 Rfc3 Rftn1 Rhbdd1 Rif1 Rigi Rlim Rnf11 Rnf168
Rnf213 Rnf216 Rnh1 Rnpep Rpl8 Rps9 Rreb1 Rsrc2 Rtf1 Rtn4 S100a4 Samtor Sash1 Sbf1 Sbno1 Scamp5 Scarb2 Sco2 Scpep1 Sdc3 Sec63 Sel1l3 Sema4d Senp2 Septin2
Serf2 Serinc3 Sertad2 Setd2 Setd5 Setdb1 Setx Sf1 Sfi1 Sh2b3 Sh3bp2 Sh3tc1 Shisa5 Shtn1 Sik1 Sirpa Slamf6 Slc15a3 Slc16a1 Slc23a2 Slc25a3 Slc2a6 Slc30a5 Slc31a1 Slc35a4
Slc35e1 Slc37a2 Slc38a2 Slc41a2 Slc43a2 Slc6a6 Slc6a8 Slc8b1 Slmap Smad4 Smagp Smap1 Smarca2 Smarca4 Smarcb1 Smchd1 Smcr8 Smg1 Sntb2 Snx16 Snx18 Soat1 Son Spast Spcs3
Sppl2a Srbd1 Srp72 Srrm2 Srsf1 Ssh2 St8sia4 Stab1 Stfa3 Strn Stt3a Stx6 Suco Susd6 Swap70 Syncrip Taf1 Taf15 Taf4 Tagln2 Taok1 Taok2 Tbc1d23 Tcf20 Tcf7l2
Tent5a Tet2 Tgfbi Tgfbr1 Tgfbr2 Tjp2 Tln1 Tlr7 Tmem123 Tmem167 Tmem59 Tmx1 Tnf Tnfrsf11a Tnks Tnpo1 Tnpo2 Tnrc6a Tnrc6c Tns3 Topbp1 Tor1aip2 Tpcn1 Tram1 Trim12c
Trim21 Trim35 Trim44 Trim8 Trp53 Trp53inp1 Trps1 Trpv3 Tsc22d2 Tspan14 Tubb5 Txndc9 Txnrd1 Tymp Tyrobp Uaca Uap1l1 Ube2q1 Ubfd1 Ubn2 Uimc1 Usp25 Usp31 Usp47 Usp8
Vav1 Vdac1 Vps4b Vps54 Vwa5a Washc5 Wasl Wdfy3 Wdr1 Wdr26 Wdr36 Wdr37 Wipf1 Wnk1 Wtap Ybx3 Yeats2 Ywhab Zbtb18 Zbtb20 Zbtb26 Zbtb39 Zbtb40 Zdhhc5 Zeb2
Zfc3h1 Zfp148 Zfp207 Zfp217 Zfp275 Zfp280b Zfp281 Zfp318 Zfp369 Zfp445 Zfp516 Zfp568 Zfp652 Zfp655 Zfp703 Zfp710 Zfp871 Zfp91 Zfr Zmiz1 Zmiz2 Zmym2 Znfx1 Znrf2 Zswim4
Zswim8 Zxdc

Targets supported by HITS-CLIP, qCLASH (1):
Suz12

Targets supported by qCLASH (9):
Tsc2 Foxo1 Smarcc1 Herpud1 Pim1 Arl6ip6 Kpna2rt Tmem245 Tmem38b

microRNA: mmu-miR-10a-5p
